Organism: Mus musculus
Source: DoRothEA, low-confidence levels D and E
Confidence scale: A (highest, curated) to E (lowest, predicted from motifs or co-expression)

Confidence E, positive mode of regulation (415):
4932415D10Rik, Aadacl3, Abcc1, Abhd3, Abr, Acer2, Actl9, Adgre5, Adtrp, Afap1, AI467606, Aldh4a1, Ankle1, Ankrd28, Anks3, Ap1b1, Apba3, Apbb1, Apobec1, Arhgap17, Arhgap45, Arhgef10l, Asxl2, Atp2a1, Atp5if1,
Atraid, Banf2, BC017158, Bcl2l13, Bcr, Bdnf, Bicdl2, Bmp2, Borcs8, Brd10, Brd4, C1ql3, Cacna2d4, Cacnb2, Calml3, Camsap3, Cars1, Castor1, Ccdc154, Ccdc27, Ccdc73, Ccm2l, Cdh18, Cela3a, Cela3b,
Cep192, Cep20, Cep85, Cep89, Cfap298, Cfap74, Cgref1, Chchd10, Chd5, Chek2, Chid1, Chst12, Cib3, Cidec, Clec4a1, Clec4g, Cln3, Cnot10, Col28a1, Comp, Comt, Cpz, Crnkl1, Ctns, Cxcl17,
Cyp4a10, Cyp4a30b, Cyp4a31, Cyp4a32, Cyth3, Daglb, Dand5, Dapk3, Dclre1c, Dctn6, Ddx39a, Decr2, Defb30, Dennd5b, Depdc5, Dgcr2, Dhrs7b, Dnmt1, Dnmt3b, Dnmt3c, Dock8, Dsg1a, Dsg1b, Dsg1c, Dvl2,
Ears2, Eddm3b, Eif2ak1, Eipr1, Elfn1, Emc1, Entrep2, Epn2, Eqtn, Eral1, Erc1, Eva1c, Evi2a, Exosc10, Fastkd5, Fbxo42, Fgr, Fhip2b, Flt1, Focad, Foxa2, Foxg1, Frmd4a, Fscn1, Gad2,
Ggct, Glis2, Glod4, Gpd1l, Gpr143, Gpr33, Gprc5a, Gpsm3, Greb1, Grin3b, Grip2, Grm7, Grpr, Gstt2, Gzmm, H2-Eb2, H2bc14, Hadha, Hadhb, Herc2, Hivep1, Hnrnpc, Hoxa11, Hoxa3, Hp1bp3,
Hpcal1, Hps4, Hrh1, Hsh2d, Iapp, Idh3b, Idua, Ift140, Igf2, Ipo7, Itga8, Jagn1, Kank1, Kank2, Kcnj11, Kcnq1, Kctd13, Kdm1b, Kdm4c, Kif13a, Kif13b, Kif17, Kif1b, Kpna6, Ksr1,
Lag3, Ldaf1, Ldb2, Ldhc, Ldlr, Letm1, Lmnb2, Lmod2, Lpar5, Lsm2, Lta, Luc7l, Ly6g6c, Lzts1, Mansc4, Masp2, Med15, Mical2, Mical3, Micall2, Mier2, Mill1, Mill2, Misp, Mprip,
Mri1, Mrtfb, Msgn1, Mtcl1, Mtmr14, Mtmr3, Mtpap, Mylk2, Mylpf, Myo15a, Myocd, N4bp2l2, Naa60, Nav2, Ncbp3, Ncor1, Neurl4, Nfatc2ip, Nfatc4, Nherf2, Nipa2, Nipal3, Nmt2, Nol7, Nppa,
Npw, Nsd2, Nsun2, Nucb2, Olah, Onecut3, Or10a2, Or10a5, Or10h1, Or10h1b, Or10h5, Or2c1, Or52e8, Or52e8b, Or7e173, Or7e174, Or7e175, Or7e176, Or7e177, Osbpl10, Osbpl1a, Otoa, Otog, Otud3, Pax6,
Pcsk4, Pdcd6, Pdlim2, Pdss1, Pdzd2, Pex14, Plb1, Plcb4, Pld6, Plk5, Pnp, Pnp2, Pnpla2, Poln, Pparg, Ppil2, Ppp1r14a, Prag1, Prkar1b, Prkcsh, Prm3, Prr36, Prss51, Prtn3, R3hdm4,
Rab11fip4, Rab3d, Radil, Rangrf, Rassf2, Rbpms2, Rcan3, Rgs12, Ripor2, Rnase6, Rnf138, Rnf138rt1, Rnf151, Rpl32, Rrm1, Rtbdn, Sall2, Samd11, Sarm1, Sat2, Scara5, Scimp, Sec14l5, Selenom, Serpinb6a,
Serpinb6b, Serpinb6c, Serpinb6d, Serpinb6e, Serpinf2, Sez6, Sftpa1, Sgsm2, Sh3bp5, Sinhcaf, Sirt3, Slc17a2, Slc23a2, Slc25a22, Slc25a33, Slc25a51, Slc2a5, Slc30a3, Slc35e2, Slc46a1, Slc7a1, Smarca4, Smim22, Smim24, Smpd1,
Snx10, Spata13, Spata21, Spire1, Srebf1, Sugp2, Syt9, Szrd1, Tada3, Taf4b, Taok1, Taok2, Tbc1d14, Tbx5, Tceanc, Tcf3, Tcn2, Tgfbr3l, Thoc5, Thop1, Thtpa, Thumpd1, Tiam1, Tinf2, Tjp3,
Tm4sf5, Tmc2, Tmc7, Tmem129, Tmem184a, Tmem219, Tmem236, Tmem40, Tmem80, Tmprss9, Tmtc1, Tnfrsf13b, Tnfrsf17, Tnfrsf19, Tnfrsf8, Tnfrsf9, Tnrc18, Topors, Tpst2, Trim34a, Trim34b, Trim63, Trip10, Trpv2, Ttll3,
Tusc3, Txnrd2, Ubox5, Umod, Unc13c, Upb1, Upf1, Uqcrc2, Use1, Ushbp1, Usp18, Utp6, Vamp1, Vars2, Vgll4, Vmac, Vpreb1a, Vpreb1b, Vps13d, Wdr35, Wdr37, Wdtc1, Whr1, Wrap53, Wrn,
Xkr8, Xlr5a, Xlr5b, Xlr5c, Zar1l, Zbtb8a, Zc3h7a, Zcchc4, Zfp266, Zfp317, Zfp57, Zg16, Zmym2, Zrsr2-ps1, Zscan10

Transcription factor: Tbx4 (T-box 4)
